Brachyonychia
Homo sapiens, Harmonizome dataset DisGeNET Gene-Phenotype Associations

Link: https://www.disgenet.org/browser/0/1/0/C0423808
Set type: phenotype
Association: gene-phenotype associations curated from genetic association studies
Measurement: genetic association by data aggregation from genome-wide association and other genetic association studies

Genes (11):
ATP6V0A2 B3GALT6 CDK13 FLNB IFT122 IFT43 LMNA NOTCH2 NPR2 TRPS1 ZMPSTE24
